Transcription factor: NR2F2 (nuclear receptor subfamily 2 group F member 2)
Species: Homo sapiens
Database: ChEA3 tissue library, lymphatic
Content: genes co-expressed with the factor in samples of this tissue

Co-expressed genes (300):
EHD2, BCAR1, ARHGAP23, FBXL7, PEAR1, EPAS1, ARAP3, FAM171A1, TIMP2, DMTN, GIPC3, ADGRL4, CD34, SYNPO, PARVA, HOXA2, CAV2, HOXA4, ROBO4, ARHGEF15, SOX18, TBX1, CIMAP1D, ERG, NGF,
DOCK6, SORBS3, PTMS, MYCT1, VAMP3, WFS1, SEPTIN10, MTUS1, DAB2, TBX18, NID1, WWTR1, CLEC14A, DAG1, ARHGEF17, IQCJ-SCHIP1, FBLIM1, NYAP1, AC009336.19, TSPAN18, SPNS2, NFE2L1, MXRA7, CYB5R3, CACNG6,
ESAM, RAB5C, APP, GSTT2, FOXC2, FRMD4A, PODXL, NACAD, C8orf48, EPN2, DIRAS3, MMRN2, RASIP1, RBMS2, SNX7, SH3GL1, PRSS23, RAC1, TCF7L1, EPB41L2, PDGFB, ADGRF5, SMTN, CTD-2135J3.4, RP11-322E11.6,
ENG, RHOJ, PROCR, NUDT4, QKI, PALMD, EDN1, MAPK3, FGD5, FEZ2, ACTN1, BCAM, MARVELD1, SORBS2, TTYH3, HOXB8, RAI14, MANSC1, AFAP1, SSTR1, RP11-174O3.1, HEBP1, KIRREL1, ANXA5, CAVIN1,
RHOBTB1, CDC42BPB, TJP1, ZNF358, SCNN1B, RAPH1, PCDHGB7, NHSL2, ECSCR, FERMT2, WASL, GNG12, ADGRL2, HOXD9, RP11-101E5.7, NFIX, TCF15, CAV1, SULF2, PEA15, PLBD2, MFAP2, SDC3, H1-0, MET,
GNA11, SH3D19, NES, ASAP1, ITSN1, CDH5, HSPG2, SIRPA, BCAR1P2, CPNE2, WLS, DDAH1, JCAD, RP11-395L14.13, S100A16, TNFAIP1, RAMP2, FABP5P7, CDH13, PRRG1, TEAD2, KIF17, KANK2, SEMA6B, ANGPTL2,
GPRC5B, PCGF2, NRARP, TMEM109, PLK2, NR2F1, BCL6B, EFNB2, CLIC4, TNS2, TM4SF1, RTN4, MIMS2, TGFB1I1, GAS2L1, KIF1C, TCEAL4, CDK2AP1, INKA2, SPOCK1, ZC3H7B, ADGRA2, CABCOCO1, C1orf115, VAT1,
LEPROT, CNRIP1, VN1R110P, SEMA3F, DLC1, MAMDC2, FABP5P10, HMGN2P15, CLDN11, DNAAF9, DNAJB4, RRAS, PCDHGA2, HOXD11, ZNF618, RP11-564C24.1, AC255361.1, STX12, SNAI2, SHISA4, HOXD1, ADAMTSL1, RBFOX2, TULP3, MYZAP,
CCDC68, MSRB3, MARCKS, HEY2, SEC63, FAXDC2, ANKS1A, PPP2CB, LRP11, PXDN, RUNX1T1, IGF2BP2, PSMD4P1, UACA, PDLIM1, DYSF, AC104843.3, PGRMC2, ANXA2P1, NOVA2, TCF7L2, PRCP, ABI3BP, CKAP4, PLXNA2,
SYDE1, TPM4, COL13A1, CASKIN2, CTDSPL, CALU, RPL6P27, KCTD16, MCAM, REXO2, CAMKK2, CD9, AADAT, FSTL1, SASH1, CALD1, GS1-184P14.2, THSD4, PPP1R13L, AGRN, VIM, RPSAP73, FKBP1A, AMOTL2, DKK3,
KDELR1, RP11-548K12.10, PDPN, ABCA3, AC009065.1, SGIP1, RP11-386I14.2, HSPA12B, RP13-444K19.1, ITGA6, SUMO1P4, PCNPP3, GNAI2, TUBB6, MGLL, RHBDF1, CRTAP, HMGA1P1, GIPC2, TSPAN7, NHSL1, SLC30A3, CDC42EP5, LAPTM4A, PDLIM7,
FTH1P15, PDIA5, MCFD2, PSMD12P1, RPL13AP5, SLCO2A1, ZNF300P1, CD276, DUSP3, LRRC71, CFL2, SPARC, SRGAP2B, CD59, RIN2, LIMA1, ASAP2, FLI1, OR2S1P, SNRPEP4, TMEM88, CTNND1, NT5E, RPL7AP23, BOK
